Organism: Homo sapiens
Source: Harmonizome dataset GO Biological Process Annotations 2025
Set type: biological process
Association: gene-biological process associations from curated gene annotations
Measurement: association by literature curation

Genes (345):
TJP1, SMOX, EGF, RREB1, NTF3, F2R, PDGFRA, CCL1, DRD1, CXCL12, CCL4L1, PLET1, FOXP1, PRKD2, RHOB, SEMA3B, IGF1, RET, FAM107A, CASS4, EMC10, ARHGEF7, MIA3, CCR2, CCL19,
SEMA3E, WNT5A, ROCK2, FERMT1, SACK1H, DDRGK1, RICTOR, TNFSF18, ITGB1, CLASP2, EPHB2, CLDN4, ATOH8, ABL1, DAB2, S100A11, PIK3CB, PTK2B, ANGPT4, LAMB1, ZNF609, PDGFA, TNFRSF18, SMOC2, HIF1A,
VSIR, PROX1, CRIPTO3, RDX, EPHA4, TIAM1, PINK1, MYLK, SOX9, KIF20B, CD151, CCL18, PLAU, GRN, RAB11A, MYADM, CCR1, CCL14, VTN, ELP6, SRGAP2C, SYDE1, RNASE1, AGXT, CCL7,
SEMA4G, SEMA4A, AIF1, CLDN1, CDC42, SPRY2, ANGPTL3, F7, CX3CL1, ZNF304, CIB1, AAMP, NIPBL, AKT1, UBE2I, RHOC, IFNG, EPHA2, VEGFA, C1QBP, ADAM10, SDCBP, NTRK3, CPNE3, NEDD9,
RRAS, SERPINB3, SEMA5A, CDH13, SYNPO2, CARMIL1, PECAM1, GPLD1, CCL26, FN1, MAP4K4, CCN4, FER, RACK1, ARHGEF2, ZNF703, SPARC, GATA3, FBXO5, CLASP1, ANGPT1, LRRC15, APELA, MMP14, NSMF,
EDN1, NRP2, ANXA3, SEMA4D, NUMB, DAB2IP, PDGFB, RAPGEF2, SEMA4C, ADRA2A, CAPN7, PPP3CA, SOD2, TWIST2, ACTN4, FAM89B, TWIST1, FOXC2, ITGB1BP1, CCL5, HSPA8, HAS2, AGO2, CCL3, SEMA4B,
CEMIP, ADAM9, GFUS, PTP4A1, SEMA3G, ARHGEF39, PTPRC, PRKD1, TRADD, CCL25, EGFR, WNT5B, CCL16, CAV1, HDAC6, BCAS3, CARMIL2, INSL3, MTOR, HTN1, CCL3L1, SEMA6B, ITGA6, SEMA4F, IL1B,
PLPP3, TMSB15C, SOS1, SPHK1, STAT3, NCKAP1L, PPM1F, SNAI1, CALR, SEMA3A, INSR, TGFB1, TGFBR1, KIT, SEMA3D, PDGFD, SH3RF2, ACTG1, FUT1, CLDN3, PTK2, GRB7, SEMA3C, FAM110C, ADAM17,
GCNT2, PKN1, CCAR1, LGR6, TEK, CSF1, SPAG9, STX4, PROC, DOCK1, BSG, RIN2, CEP43, PRKCA, PLCG2, GNPDA1, SEMA6A, CLEC7A, SMURF2, FLT1, RIPOR1, INS, BCAR1, CEACAM6, PRKCE,
ZP3, CCL8, SYNE2, NRP1, ZNF580, MYO1E, HRAS, PLCG1, ITGAX, FAM110A, XBP1, FGR, CCL24, PFN1, SHTN1, PODXL, SEMA7A, IL4, CDH5, EPHA1, GLI1, FGF10, GLIPR2, SEMA5B, MDK,
XCL1, ZC3H12A, FBLN1, FGF1, CBLL1, MMP7, PLAA, PDGFRB, FSHB, CCL13, FERMT2, FGF13, PIK3R3, DMTN, XCL2, F2RL1, HSPA5, SUN2, PDCD10, FZD4, DOCK5, CASP8, BMPR2, ITGB3, CCL21,
ZNF268, PDPN, GPNMB, DAAM2, ELP3, ACVR1B, CRKL, RTN4, LAMC2, TGFB2, VIL1, SEMA3F, ETS1, ACVR1, LEF1, PDCD6, ELP5, CCL23, RHOD, IGF1R, MIEN1, TMEM201, DDR2, ENPP2, CLSTN1,
CXCL16, PDGFC, KDR, CHGA, FYCO1, NOTCH1, TRIP6, SEMA6D, SRC, EZH2, SASH1, MADCAM1, AKT2, FERMT3, CCL2, SNAI2, PIK3CG, CSF1R, TCAF2, MAZ, CCL11, ATM, MGAT5, RORA, BMP2,
F3, IGSF8, GPER1, MYOC, CREB3L4, RAB25, COL1A1, SMIM22, THBS1, CCL15, CCL4, WASHC1, TRIM32, SEMA6C, CCL22, HBEGF, SCARB1, FLT4, CXCR4, CTSH

Set: positive regulation of cell migration
Any process that activates or increases the frequency, rate or extent of cell migration. (Gene Ontology, GO_0030335)
Link: http://amigo.geneontology.org/amigo/term/GO:0030335
